# GOBP_POSITIVE_REGULATION_OF_DENDRITIC_SPINE_MORPHOGENESIS

Organism: Mus musculus
Source: MSigDB 2026.2.Mm, GO biological process

positive regulation of dendritic spine morphogenesis

Members (37):
Actr2, Actr3, Afdn, Baiap2, Bhlhb9, Camk2b, Caprin1, Caprin2, Cask, Cttn, Cux2, Dbn1, Dhx36, Dnm1l, Dock4, Eef2k, Elmo2, Ephb2, Il1rapl1, Itpka, Kalrn, Lrp8, Mapre3, Marcks, Mfn1,
Mfn2, Opa1, Pafah1b1, Pak3, Ptprd, Reln, Slc30a1, Srcin1, Stau2, Tiam1, Xlr3b, Xlr4b

Exact source: GO:0061003
